microRNA set: GO0001542 ovulation from ovarian follicle
Species: Homo sapiens
Database: miEAA, miRWalk GO mature

microRNAs (34):
hsa-let-7c-5p, hsa-miR-106b-5p, hsa-miR-10a-5p, hsa-miR-124-3p, hsa-miR-128-3p, hsa-miR-132-3p, hsa-miR-138-5p, hsa-miR-146b-5p, hsa-miR-155-5p, hsa-miR-181a-5p, hsa-miR-181b-5p, hsa-miR-181c-5p, hsa-miR-182-5p, hsa-miR-192-5p, hsa-miR-197-3p, hsa-miR-199a-5p, hsa-miR-215-5p, hsa-miR-216a-5p, hsa-miR-217-5p, hsa-miR-221-3p, hsa-miR-222-3p, hsa-miR-23a-3p, hsa-miR-26a-5p, hsa-miR-30a-5p, hsa-miR-331-3p,
hsa-miR-335-5p, hsa-miR-34a-5p, hsa-miR-449a, hsa-miR-449b-5p, hsa-miR-449c-5p, hsa-miR-615-3p, hsa-miR-744-5p, hsa-miR-9-5p, hsa-miR-96-5p
